# voluntary musculoskeletal movement (GO:0050882)

Organism: Homo sapiens
Source: miEAA, GO Annotations indirect mature

microRNAs (29):
hsa-miR-106b-5p, hsa-miR-141-5p, hsa-miR-142-3p, hsa-miR-17-5p, hsa-miR-186-5p, hsa-miR-18a-3p, hsa-miR-18b-5p, hsa-miR-193b-3p, hsa-miR-205-5p, hsa-miR-20a-5p, hsa-miR-20b-5p, hsa-miR-302a-5p, hsa-miR-338-3p, hsa-miR-34a-5p, hsa-miR-4287, hsa-miR-4297, hsa-miR-452-3p, hsa-miR-4685-3p, hsa-miR-519d-3p, hsa-miR-532-5p, hsa-miR-5581-5p, hsa-miR-5700, hsa-miR-574-5p, hsa-miR-615-3p, hsa-miR-6793-3p,
hsa-miR-6867-5p, hsa-miR-6891-3p, hsa-miR-92b-3p, hsa-miR-93-5p
